rRNA (uridine-2'-O-ribose)-methyltransferase activity
Xenopus laevis, Gene Ontology annotations

Catalysis of the reaction: a uridine in rRNA + S-adenosyl-L-methionine = a 2'-O-methyluridine in rRNA + S-adenosyl-L-homocysteine + H+.

Identifier: GO:0008650
Synonyms: rRNA (uridine-2'-O-)-methyltransferase activity
Parent terms: is a rRNA (uridine) methyltransferase activity; is a RNA 2'-O-methyltransferase activity
Aspect: molecular function
Evidence codes: IEA electronic annotation

Genes annotated directly (1):
- mrm3.L (mitochondrial rRNA methyltransferase 3 L homeolog): enables, IEA
